spastic ataxia 2
Homo sapiens, GenCC gene-disease validity submissions

Identifier: MONDO:0012651

Genes (1):
- KIF1C (kinesin family member 1C): moderate (autosomal recessive, Ambry Genetics); strong (autosomal recessive, Labcorp Genetics (formerly Invitae)) PMID:24319291 PMID:24482476; supportive (autosomal dominant, Orphanet) PMID:24319291 PMID:24482476; strong (autosomal recessive, PanelApp Australia) PMID:24319291 PMID:24482476
